Organism: Mus musculus (genes given as human orthologs)
Source: Harmonizome dataset Allen Brain Atlas Adult Mouse Brain Tissue Gene Expression Profiles
Set type: tissue
Association: gene-tissue associations by differential expression of gene across tissues
Measurement: gene expression by in situ hybridization

High expression (1282):
FAM135A, RBKS, CREB3, ATG5, TMPRSS7, WDR1, BRMS1L, MYBPHL, ATP6V1E1, NAA60, SERPINA11, KLF2, PCDHGA11, ZCWPW1, TAF1, OR10J5, PHB2, ATL1, ZFHX4, OR4Q3, ATP5MC3, PCDHGA2, RCHY1, CISD3, PCGF3,
HSPA4L, EIF3I, THTPA, TNFRSF10A, DNAL1, VAPB, ACOT8, FRMD4A, MNAT1, SLC51B, GIGYF2, DMRT2, PSMD1, METTL21C, TAS2R41, BCAS3, SNX5, ACTR5, ANGPTL1, MBNL1, LYSMD3, RFX6, FGF19, ZNF652, NCOA4,
LPIN1, MCOLN1, PON3, TOR1AIP1, MRM3, YAE1, ZNF641, LONP2, LETM1, HMMR, BCL10, TSHZ2, ARHGEF6, BABAM1, GFRAL, COA3, RUFY4, LRMDA, LRPAP1, ANAPC11, LASP1, ADAMTSL2, PRKAR1A, PPOX, TEFM,
SMG6, ANTKMT, TRIM55, FREY1, ISCU, PYCR2, CCDC177, MYO6, RNF41, JMJD4, PSMD5, DNLZ, NDUFA2, EP400, MRPL13, GSTP1, CIB2, NCAPH2, ACTR10, ISOC1, DAD1, CDC25A, CHMP1A, GTSE1, PGAP6,
RBM44, DCT, SPAG9, EIF4A3, PGRMC2, RNF14, TMEM170A, FBXO22, LMX1B, SPNS3, PI4K2B, C1QTNF9B, AHR, EEF1E1, ACBD6, PKMYT1, EMC9, GCAT, UPK1B, CCDC127, SPATC1L, CDC5L, CATSPERD, ACADS, MPP4,
CLCN6, GAB3, ADAMTS10, RPS27A, RTP4, HSPD1, SNX6, ZZEF1, MAGEA11, NOD2, PLET1, SPATS1, RAB9A, PDGFRL, RPS28, SPOPL, ABCD3, ARHGDIG, TAAR6, PUF60, NCKIPSD, IL38, MSTO1, FABP5, ADGB,
SLC36A4, NBR1, NPHP4, SGPP1, MTREX, AKNAD1, TNNI3, SNRNP35, TM7SF2, ERCC6L, BAP1, GJA8, SHD, ATP5MF, TMEM185A, SNX27, DCAF10, BEND5, PIGT, FADS3, HTT, AKR1B1, HCRTR2, CIMAP1D, MIX23,
ETNK2, NSDHL, ARL2BP, POP5, SLC2A4, ESD, RNF166, PPM1A, WNT7A, EDIL3, POLI, EHMT1, VPS50, RPL24, SLC22A23, MPPE1, MYEF2, OR52D1, HPS1, PSMA8, EPRS1, GPR45, CD48, TRIB3, APEH,
ATP5PB, MAGEE1, UBXN1, RABEP1, XXYLT1, FRRS1, BRD8, UTP3, GALM, COPS7A, ERAL1, KCNJ16, DNAJC5B, DHX57, MYH7, FSHR, OR2B11, SACK1C, KLHDC1, CFAP299, MTRFR, ARID1A, LMNTD2, ATP8A2, MISP,
SLC38A5, CEP162, CMTM4, SLCO3A1, TAS2R7, SPINT4, WDR18, UBE2I, HCRTR1, VKORC1L1, SLC26A8, CACNG1, ALG2, LMNA, SLX4IP, IPO4, FOLR2, CNTRL, ALLC, C9orf85, CHST6, HSD17B2, EDEM1, PBLD, ZNF438,
BAZ2A, DAAM2, NADK2, PI4K2A, ALG1, ARID4B, DGCR2, NDUFC2, FIG4, CLDN8, CDKN2B, ACTC1, SPESP1, TMEFF1, NXPH2, STX16, MCM2, GMPS, NOL12, PLBD2, OMG, CLSTN3, SNCG, TMEM54, EPS15L1,
CRAT, GDAP2, SYCE3, MARK4, TTC29, YIPF6, ABCB9, PLCL1, IK, IFNGR2, TMPRSS11A, MRPS18A, TCHHL1, BRCA2, CCR4, ZFAND2B, TSPAN17, ZNF503, EIF2AK1, PCDHGA3, ZNF449, IRF1, DTD1, NYAP1, ZNF341,
FLII, FRS3, APOC2, KCNC4, OTOR, SULT1C3, SACK1H, DNAAF5, KIF1A, SMAP2, GABPB2, LCTL, HNMT, CUL5, STC1, FDFT1, OSTN, PILRB, ANO4, NFAM1, PDCD10, HPS3, SCNN1G, ORC3, SLC16A4,
GJB5, ABCA2, TRAF5, TXN, GOLGA5, CCDC38, PSMA6, SLC2A5, SOX5, USP42, CDH18, ZNF32, CDK19, WDFY3, MAP1LC3B, DYNC1I1, ATMIN, SH3BGRL2, EFCC1, BCL2L1, ENO1, ENKUR, CDKN2AIP, MRPL32, NLRC5,
TMEM185B, FKBP3, ASXL3, GNAZ, WDR45, USP54, CCDC25, NDUFB7, NLRX1, ZDHHC18, SLC25A31, RPL14, PHYHIPL, FASTK, SPMAP2L, IGF1, NAP1L3, GTPBP8, FBXO2, DAAM1, POLM, ZFP2, MIOX, MED8, CAB39,
MICOS10, CLIC5, MLXIPL, TRAPPC4, EIF3F, AVL9, GJB1, ANLN, EVI2B, ACAT2, TMC6, GUCY1A2, ABRAXAS2, ADI1, PAG1, RAP2C, GAS1, USP35, NDUFA3, ATP6AP1, PLAAT1, DENND5A, ZNHIT1, FGGY, TSTD2,
NEDD1, PNOC, SMPDL3B, HNRNPH2, TSSK3, LIMK2, RPL28, ATP5IF1, MZT2A, WWOX, FA2H, PAIP2B, ZNF274, ACP7, SEPTIN7, AKAP11, DNAJC1, THUMPD1, GRIK4, SLC5A1, CFAP97, UHMK1, APH1B, TIPIN, RCBTB2,
DPY19L4, CDC42EP5, EGFL6, COX6A1, BARD1, SLC28A1, RSRC1, NGFR, SAPCD2, B4GALNT3, RPL7A, KXD1, KANSL2, LRP2BP, NACA, AGPAT3, CHURC1, ARL5A, MUC20, RYK, COX14, EPB42, NHERF2, FBXO8, MRPS28,
DYNLT4, PRG3, ACKR4, SYT13, H1-8, IL20RB, PNPLA6, TEX36, ALDH5A1, MROH7, MOK, MKI67, RBM4B, NEMP2, GGA2, TRMT10B, GRIN3B, GFI1B, SC5D, PRKN, CARMIL2, RRAGC, CWC22, PSMC3, SNURF,
MSH5, KRT36, KLC4, PHKG2, MARCHF5, ESPL1, DCDC2, SLC51A, SLC22A13, PTGES3, RIC3, MIS18BP1, CRYGD, ARG1, ERH, UGCG, KRT222, RRM1, PCDHA11, SFRP4, NME5, SLC2A8, ZC3H12C, C19orf44, BOLL,
GNMT, RASSF2, MLLT11, PDCD6, F7, ARHGEF12, AXDND1, TMEM97, PLK3, TSHR, IL1B, FAM228B, TEX264, SCN10A, ZNF217, PPA2, TSPAN6, BHLHA9, ADCYAP1R1, GALNT15, ALOX5, APLP2, USP5, TUBA3E, SCTR,
POLR3A, MC4R, TPST1, CLYBL, ABHD11, SPR, RNF115, CNTD1, ARTN, ANGPTL4, SLC71A1, FAM174C, CCDC54, GSTM1, ERMP1, PLAUR, EXOG, YWHAH, TMEM143, NDUFA5, TAF13, COQ7, SSPOP, DNASE1, ZBP1,
LY6G5C, NUS1, IMPG1, ADGRG3, RASEF, ANKRD35, NOX1, MYOM3, LSM4, NR1I3, NFKBIE, ABHD5, SPRED2, FCF1, MKKS, NOAZFP, COG4, CLDN6, VPS29, FKTN, USE1, DPH7, ABHD10, MEP1B, TOMM20,
PPARG, CXCL16, RNF152, PSMA5, SEPTIN4, BEST2, SECTM1, BBOX1, MYL12B, REPS1, MYH14, KLF8, ATG12, MCM6, RFC3, MSMO1, MMRN2, POT1, DYTN, PPCDC, BAZ2B, NPAS1, TCTA, SLC6A19, AKR1D1,
AP1G1, CD274, KRT40, OCM, BTNL9, RNF185, RASSF7, FAU, WDHD1, EIF5A, WWP2, MED4, CKLF, ABCC5, STARD10, NDUFA10, THUMPD2, DTL, ITGA11, CERT1, TIMCC, ARL8B, LDHD, EMP2, AP3M1,
PTTG1IP, SUMO3, ZFP3, NATD1, MAPK9, TNIP3, DCAF4, ETHE1, ACLY, HSD17B1, SNRPN, CARD9, APC2, ATG9A, ANKRD6, PPP1R14B, CHD6, AGR2, ATP5MJ, GADD45GIP1, MRPL4, BNIP3L, POF1B, GARIN5A, STAB1,
GNGT1, ADAMTS12, HEATR6, VARS1, XCL1, SGO2, RHOG, ADAMTS6, LCORL, RAB13, GREM2, MAP2K4, TOM1L2, FHIT, TMEM41B, PRSS56, HACD1, SLC25A11, DAP3, RUNX1, NUDT22, FCGR2B, ASNSD1, BAX, FDPS,
NEUROG2, SLA, TMEM45A, DRAM2, UTP15, CYSLTR1, TRAF7, DAZAP2, ARHGAP12, PANX3, MOSPD1, FTSJ3, NUDT12, SLC20A1, EPHB4, KCNMB1, GTPBP4, GIN1, PLA2G4A, TRAT1, DNAJA1, ZFP69, KLHL15, CTRL, PARP10,
MPZL2, AQP5, RTRAF, NYAP2, ACSL3, RARA, ASPDH, HMBOX1, L1CAM, SMIM12, NELFE, INHBE, LOC102723899, DNPEP, ZBTB21, IMPA2, CCNH, MPHOSPH10, TVP23A, TRIP4, IL17RC, FERMT1, BEX3, SERPINA10, EMC4,
TMEM248, ACSL1, SLC6A6, CLEC10A, DEPP1, DLX5, MRPL17, LBX1, MKRN1, ZC2HC1C, LSM14B, CLDN11, EIF4ENIF1, ZCCHC17, MARCHF2, SLAMF1, SPAM1, PKP1, TSPYL5, CAMSAP3, ASB13, ZC3H6, LRRC27, CCS, ELOVL3,
PHB1, PSME3IP1, NRBP1, FBXO28, RUSC2, CFAP68, RND2, LRFN3, YOD1, H2AZ1, OXA1L, PABPC1, S100A3, RBPJ, MUSTN1, FBP2, STARD5, NEU4, MRPL58, COP1, TRAP1, ZC2HC1A, DSG4, MCM3, FAAP20,
FBXL7, ADGRG2, GCH1, LCN9, SH3GLB2, MID2, IL1R2, PCDHB16, ABCB7, USP19, EXOC4, PFDN2, WEE2, LRRC8A, DCTN3, CNN1, DHRS7C, CSTB, TBCB, M6PR, UMODL1, HIGD2A, ENAH, NFS1, ZNF496,
SLC71A2, NDUFAB1, DRG2, IL2RG, DMC1, IKBKB, TNNT2, APMAP, B3GNT8, CHLSN, RASA2, MAGEB5, HSPBP1, CCDC124, SLC6A4, IFI44L, MOCS3, RPS23, RNF13, MAP3K20, CELA1, DDRGK1, HOXD10, PLA2G6, COPB2,
CCL19, RBM38, KCTD5, ANAPC2, HSPA13, RPL8, C18orf54, MGP, BPIFB2, AP2A1, GMFB, PSMG2, PSMD14, PSMB2, ATPAF2, SNX19, GPR75, BCCIP, LGR5, SOX10, PTPRCAP, TPH2, ALDH16A1, SPRYD4, CRADD,
CNNM2, SSBP3, CCL17, AMD1, TP53RK, PRR9, AURKB, YDJC, ATP9B, OGFOD3, PSAT1, UBL5, HAO2, HLX, TERF1, ZFP82, CRIPT, NOC3L, DTNA, TMLHE, GABRA6, ERGIC1, FBLN7, JUNB, NIPSNAP1,
ZNF263, PEX14, AOC3, D2HGDH, ANXA7, DBP, VPS18, BUB1, DAP, DPT, MIA2, ABCC2, VEPH1, HDAC5, GRAMD2B, FGB, LPAR3, SAXO1, FOXI1, COPE, SLC45A3, AP3S2, ZNF488, ZKSCAN8, CNIH1,
CLDN12, HOXB13, ANKRD55, STX19, ZNF397, KIF13A, MGST3, ANKRD28, MAPRE3, SMURF1, FGD5, CCDC32, APBA1, ATRAID, GML, BCL3, SH2B2, CUL4A, ACTB, CNGA4, SHH, SAP130, SLC67A1, PELI3, MCM4,
C3orf52, EXOC3, FCER1A, FGFBP3, COMTD1, EGF, PYY, LAD1, TM2D2, BICD2, SLFN5, PNPLA7, PGLYRP1, ATG9B, TSSC4, DEFB116, MAP4K5, ENTPD2, EPB41L5, BTK, ACP6, MEPE, GPAT4, SLC12A3, KLKB1,
INTS8, ZSWIM7, PITX1, HSD3B1, HES6, GTF3C5, WDR77, SMAGP, SERPINA5, SACM1L, NEURL1B, VWA5B1, PKNOX1, CTF1, TMEM50B, MTMR4, IMMP2L, PIP5K1B, DPPA4, MYDGF, PCNA, MGARP, DHRS11, KDM8, CD81,
LIAS, ARPC1B, LYPD6B, SLC38A4, TIGD4, LRSAM1, SERPINA12, DNAJB7, PALB2, ITPR3, PHF12, OR51D1, EML4, NSMCE1, IDE, DNAH14, OR5AR1, WDR31, CENPQ, PELO, SLC16A3, PIGP, SYT4, AMPD3, LEPROT,
STRIP1, CIAPIN1, CPA1, PLAAT3, ADAMTS16, SRPK1, FAM124B, ICAM1, RAB3A, DDX1, PFAS, CDC42EP1, ADGRF1, SPRYD7, SGSM3, HABP2, COX6B1, COL16A1, VWA1, IFT70A, PTPN18, SPECC1L, NUP210, RGS2, GALR1,
RNASEH2C, ATP6V1A, KLHL26, EXOC5, TRIM32, SUMO1, AKAP12, GBP7, PPA1, POLD4, IER3IP1, CFAP36, NUDT1, LOC101928991, TSR3, ABAT, GKN1, PPP2R5E, CXCL3, PEAR1, ERCC4, NPDC1, YARS2, NAP1L2, FAN1,
NOP56, VSTM4, ITGB1, GBA1, ST7, DYNC1LI2, BBS10, GPR82, TMPRSS6, FBXO32, SLC35G2, TNFSF15, BPNT2, OSGIN1, EMD, PSMC1, IGDCC3, WDR26, PRRG4, SLC6A18, CBX8, MCCC1, SLC43A1, HAUS6, SLC36A1,
IL20RA, DNASE1L1, TST, FAAP100, PDLIM2, SERPINI2, PSMD12, PFN1, FAM168B, ARFIP1, QPRT, RARS2, TMEM242, CTSA, TNS2, SLC7A6OS, ZNRD2, CHRNE, TRAPPC11, MAPK12, TALDO1, TRAPPC3, FZD8, FAM193A, TEX35,
TPT1, GAS2L1, PSMA7, LIF, FBXW8, RAB29, GTF3C6, PATZ1, FBXO44, PLSCR5, OR2T6, ENDOD1, CLCA1, ECHS1, EXOC6B, EIF2B4, CSNK2B, LDLR, ETFRF1, SDR42E1, EDDM3B, WNT8B, FGF18, STMN2, COQ4,
UFC1, HMGCS2, GOLPH3, RCAN1, RNF145, GPR137, MDK, AIF1, OR1M1, LOC152586, UNC13C, UMOD, SMU1, CLDND2, PHF24, CAP1, RBBP5, RYBP, GJC3, DYNLRB1, CRYL1, HSF2, BEND3, FIMP1, TMEM255B,
ADRA1A, MMP28, ARHGAP42, LBR, ZNF691, ENSA, SHQ1, MBD2, SI, MYO10, SELL, IP6K3, BDKRB2, HSPE1, BCKDK, CRTAC1, PSMB7, BANF1, KCNE4, CLDN9, HES7, ARL6IP1, CCNE2, TSR2, SLC30A9,
YTHDF2, PRDX2, GSTA3, KCNQ2, KLF7, EDF1, SMPDL3A, PCYT2, RASIP1, PDCL3, CEP120, HERC6, LIM2, KGD4, ABLIM2, N4BP3, ELF4, KRT26, DPYSL4, HHAT, NPM3, SERP1, HIRIP3, MTUS1, KCNV2,
AHCYL1, GRK2, TPPP, GCNT3, UCK1, SETBP1, ELP3, EHBP1, MYB, VDR, CCNB1, ACAD8, DNMT3B, TGFB1I1, MT-ND3, GPR84, RIMKLB, CD5L, KCNK4, RNF224, FBXO21, DEPDC7, CKB, MDGA2, BID,
JAGN1, KAT5, HCAR2, MAB21L2, NTSR1, EMC7, MED31, SCNN1B, ELOVL6, TNK1, PPP3R2, ETFDH, SLC39A2, MAPRE1, SFRP2, FLOT2, LANCL3, AIRE, MCTS1, C10orf88, MTRR, WNT3A, SERINC3, LMBR1L, ECEL1,
ZG16, GBP5, GPR37, TAF7L, ABCD4, KIF16B, NICN1, PPP1R3D, SH3BP5L, GPR174, NCS1, MAP2K6, SPMAP1, MASP2, FPGT, ZNF567, TSPAN32, BIRC5, FBXO36, EPC1, KLHDC8B, PRDM14, POU2AF3, KCNA3, BTD,
SNX32, GADD45A, EARS2, RASSF1, PIGV, NDUFS8, ZNF358

Low expression (331):
PDXP, SRSF11, STK32B, ST8SIA2, SELENOS, MARK2, NARF, C1QA, ARHGDIB, SPEM1, B9D1, XRCC1, RAPGEFL1, FGFBP1, SLC7A11, MAP3K2, RRAGD, RAI2, SPATA18, MAP3K5, BSX, SMARCE1, RSL24D1, PLAT, HOXC10,
PLXNA2, ARL13B, STK11, CELF3, ITPKA, SLCO2B1, DMRTC2, DYRK2, RGL2, DNAJB5, CELF2, FAABTP, HIPK1, TMIE, TP53I11, INTS13, PCED1B, CSPG4, PPP1R3C, SECISBP2, GCM2, EDNRB, DDR2, LYAR, RAP2B,
PDIA2, PRP4K, CDKL3, RBM20, RNFT1, NDST3, TBX19, ZNF729, PRKG1, SYNGAP1, PRM3, PCDHGA9, ITPRIP, MAPK7, SLC35B3, CTHRC1, CITED2, CFAP126, ZC3H18, PPP1R21, AP4E1, ANKRD26, CTDNEP1, RFC1, TMEM196,
CENPE, ME3, LOC390937, UPF3A, HIVEP2, MEF2A, SLC30A2, ATP6V1C1, PSIP1, EXOC3L2, PAPOLA, USP30, MPIG6B, SAFB, HNRNPM, VASN, DBR1, PDK1, SRCAP, CALML5, SCAI, TEX46, RAD54L2, LAMC3, CHRM1,
PLA2G2F, KPNA6, BNIP1, IQGAP2, ZNF518B, ZFAND3, PIGA, NPL, CASZ1, RIC8A, NPR3, SLC16A2, ANKS1B, PAX1, FAM111A, ITPRIPL1, CCDC181, WDR41, SFPQ, TRAF4, FMOD, TRMT10C, KHDRBS1, INSM1, EGR2,
LUC7L2, ZNF777, TBC1D20, CASP3, PDZD8, KIF2B, RDH5, BRWD3, ZMIZ1, CPLX3, RNF182, ARFRP1, PEX10, TMED7, MRPL38, MICAL2, GPR137C, QRFPR, PPP1R17, IGLON5, RXFP1, SLC2A12, OR14J1, TMPRSS11E, EP300,
ATXN3, SORCS2, CBLN1, OPTC, EIF4E, EGR1, PIK3R6, LYPD5, GDF1, NCAN, CHTF8, ZNF335, ZGPAT, KCTD2, PELP1, SAXO4, HRH3, SYT1, LTBP4, IGFBP5, PCSK5, CNNM4, MALT1, HTRA3, INTS14,
SSTR1, ANKRD40, PRAG1, SHC3, ZNF445, DIMT1, RNF126, CTNNB1, CPPED1, TXN2, WDR13, PAPSS2, ZCCHC24, ZFP92, ATF1, PRKCG, ORAI3, C1QTNF5, ZNF692, IL10, CDC42BPA, MMP13, FAM13C, DKC1, IFRD1,
ZFYVE1, WDR19, SERPINE1, BORA, CHRNA3, FBXL14, TRANK1, SYT6, FBXL3, LACTB2, TNPO3, PER2, ZBTB46, U2AF2, GAS7, PCDHB15, HK2, SLC44A1, SSC5D, FBXL5, SATB2, MBOAT2, USP12, HPD, PWWP2B,
ZDHHC6, SHLD2, NME6, TARDBP, SMARCAD1, LIN7A, TSNAXIP1, AGAP2, SASH1, FAM167A, HSPB7, KCTD13, CIB4, CFAP52, KIRREL1, GLTPD2, TTYH1, NMI, PMPCA, DRP2, GAREM1, ACBD4, DRD3, ARRB2, GLRA3,
MORN4, CNPPD1, XRN1, SAXO2, CFLAR, CENPC, PLCB1, CBX4, RBM12, KAT6A, PTPN9, HAUS1, ZMYND10, TRMO, ANKRD60, RFC5, SOWAHA, ARMCX6, KIAA0232, LIPM, SNX25, ANKRD53, RPS19BP1, CFAP141, CDKN1B,
TMEM86A, TMEM252, CAP2, LZTS2, CNTNAP4, TMCO5A, GPBP1, SBF2, ACOT2, GAPT, TIPE2, GBGT1, PHC1, SPDYA, RPS20, LRRC43, PRDM11, CD200R1L, KLHL40, B2M, CD6, ZC3H12A, MAIP1, RNF25, ZC3H12D,
ZNF292, HOXB9, ZFP41, FAM107B, DLX3, AFG2A, SLC12A9, IWS1, HEXD, SLC43A3, LDHA, CABP5, MRC1, ANKLE2, UPK2, GTF2F1, MAPKAPK5, PTPN23, CLRN1, PXMP2, RPRD2, SERTAD2, RIBC2, KCTD15, WDR37,
FNBP4, TAFA2, ZNF91, ZNF606, MPP2, LALBA

Gene list: r6 part of ventral gigangocellular reticular area
